protein import into peroxisome matrix, receptor recycling
Sus scrofa, Gene Ontology annotations

The process in which peroxisome targeting sequence receptors dissociates from cargo proteins and are returned to the cytosol.

Identifier: GO:0016562
Synonyms: peroxisome matrix protein import, receptor recycling; protein transport into peroxisome matrix, receptor recycling; receptor recycling during peroxisome matrix protein import; receptor recycling during protein import into peroxisome matrix; receptor recycling during protein transport into peroxisome matrix
Parent terms: is a receptor recycling; part of protein import into peroxisome matrix
Aspect: biological process
Evidence codes: IEA electronic annotation

Genes annotated directly: involved in, IEA (4):
PEX1, PEX12, PEX6, USP9X
